negative regulation of amacrine cell differentiation
Macaca mulatta, Gene Ontology annotations

Any process that stops, prevents or reduces the frequency, rate or extent of amacrine cell differentiation.

Identifier: GO:1902870
Synonyms: down regulation of amacrine cell differentiation; down regulation of amacrine neuron differentiation; down-regulation of amacrine cell differentiation; down-regulation of amacrine neuron differentiation; downregulation of amacrine cell differentiation; downregulation of amacrine neuron differentiation
Parent terms: is a negative regulation of neuron differentiation; is a regulation of amacrine cell differentiation
Regulates: negatively regulates amacrine cell differentiation
Aspect: biological process
Evidence codes: IEA electronic annotation

Genes annotated directly (1):
- POU4F2 (POU class 4 homeobox 2): involved in, IEA
